Organism: Homo sapiens
Source: Harmonizome dataset GO Biological Process Annotations 2015
Set type: biological process

Genes (23):
TGFBR2, WWC1, SAV1, PTK2, STK4, GSK3A, WWC3, CAV3, WWC2, ANKRD26, TCF7L2, FXN, HDAC2, STK3, SLC6A4, NOG, RBP4, PI16, TBX5, GJA1, TP73, MEN1, PTEN

Gene list: negative regulation of organ growth
Any process that stops, prevents, or reduces the frequency, rate or extent of growth of an organ of an organism. (Gene Ontology, GO_0046621)
Link: http://amigo.geneontology.org/amigo/term/GO:0046621
